Gene list: GENERAL FACTOR OF NEUROTICISM
Species: Homo sapiens
Database: Enrichr library GWAS Catalog 2025
Set type: genes mapped to variants associated with a trait
Resource: https://www.ebi.ac.uk/gwas

Genes (70):
AGBL2, AREL1, ARFGAP2, ARHGAP27, ARPP21, BAIAP2, BLK, CADM2, CELF4, CLDN23, CRHR1, CSNK1G1, CTTNBP2, DCC, DEFB135, DRD2, ERI1, EXD2, FAM167A, FARP1, FBXL17, FDFT1, GATA4, GRM5, GRM8,
GTF2IRD1, KANSL1, KLHL29, LINGO1, LINGO2, LSAMP, MAD1L1, MADD, MAP1LC3B, MAPT, MFHAS1, MSRA, MTMR9, MYO1H, NCAM1, NOS1, NSF, PAX6, PCDH9, PINX1, PLCL2, PPP1R3B, PPP2R3A, PRAG1, PRSS55,
QRICH1, RAPSN, RCN1, RP1L1, SEMA6D, SIPA1L1, SORCS3, SOX6, SOX7, STK24, TCF4, TENM3, TMEM106B, TTC12, WDPCP, WNT3, XKR6, YLPM1, ZC3H7B, ZDHHC5
